NCI-H322T
Homo sapiens, Harmonizome dataset Klijn et al., Nat. Biotechnol., 2015 Cell Line Gene CNV Profiles

cell line derived from lung (Klijn et al., Nat. Biotechnol., 2015)

Set type: cell line
Association: gene-cell line associations by copy number variation of gene across cell lines
Measurement: copy number variation by microarray

High copy number (1640):
LOC145694, HIGD2B, PHF20, RNU6-1, LOC100130579, MIR630, GDF5-AS1, GOLGA6B, BPI, SMIM20, NOX5, CLRN2, C12orf60, CEP250, LINC01370, PLBD1, C20orf173, H2AJ, NFS1, ARIH1, CNBD2, MANBAL, CALML4, LOC339568, PAQR5,
STARD5, MRFAP1L1, PKM, GALNT18, LOC646670, TOGARAM2, LOC100131510, FEM1B, SMCO3, FLJ36777, DHX35, RBM39, CLN6, MAP2K5, PCARE, KIF23, ROMO1, MIR548O2, H4C16, GUCY2C, LBP, RPLP1, SKOR1, GLCE, SPESP1,
MIR4274, BLOC1S4, MIR1289-1, RBM12, SCAND1, CPNE1, KIAA0232, TMEM98, BBS4, UQCC1, LOC93622, S100P, MINAR1, WBP11, GDF5, IL16, GRAMD2A, MIR184, MAFB, LOC729911, TMED3, ANKRD34C, LBH, RALGAPB, EIPR1,
COLEC11, RNASEH1-DT, LOC100506014, RNASEH1, RPS7, TMC3, OVCH1, FAR2, ERGIC2, LOC100506606, EWSAT1, ANAPC4, DNAJA4, SKIC8, KCNJ11, CCDC149, NCR3LG1, CRABP1, CSNK2A3, RCN2, MYO1D, KLHL29, SRC, PLAAT5, FGFBP2,
PROM1, ERGIC3, SENP8, APMAP, ACSS1, VSX1, STRA6, ISLR, GOLGA6A, LOC732265, LOC283731, ISLR2, CCDC33, TBC1D21, CYP11A1, LOC729739, SOX6, STOML1, PML, LOXL1-AS1, LOXL1, GHRH, SACK1D, SCAPER, SEL1L3,
SMAD3, LDB2, PIAS1, MYO9A, MIR4714, OR4S2, TP53I3, FKBP1B, SF3B6, ACSBG1, CHSY1, ALDH1A3, LOC100506447, LOC100287834, ZNF733P, LOC100287704, ERV3-1, ALLC, PARP6, ZNF117, CCT6A3P, AGR2, ZNF273, KCTD7, RABGEF1,
TYW1, INTS4P1, MIR4650-1, SBDS, LOC100289098, LOC644794, TMEM248, LOC493754, LINC00174, TSPAN13, PMS2P4, GTF2IRD1P1, STAG3L4, SOD3, DHX15, MIR573, CST7, LRRK1, AGR3, LOC284798, TPST1, SPG21, ANKDD1A, TLNRD1, MESD,
MIR1272, PPIB, USP3-AS1, HERC1, FBXL22, CEMIP, ZNF141, C15orf61, MIR549A, UBAP1L, CLPX, LOC100128979, IQCH-AS1, PDCD7, SLC24A1, RASL12, RAB8B, LACTB, CIAO2A, SLC51B, IGDCC4, PIF1, HACD3, RBPMS2, LARP6,
CA12, TPM1, MIR4514, RNU6-19P, SNX1, IQCH, CILP, FER1L4, PIGG, KBTBD13, PLEKHO2, SNX22, CLIP4, MIR190A, UACA, PLEKHA7, MTFMT, SPAG4, ABCA11P, INTS14, RPS27L, MIR571, DPP8, USP3, ZNF721,
APH1B, TLN2, MEX3B, LOC100508408, MGC15885, PIK3C2A, SAXO2, CFAP161, C11orf58, MIR4299, RPS13, SNORD14A, SNORD14B, OR7E14P, NUCB2, PSMA1, ZNF609, TRAPPC12, ADI1, MYT1L-AS1, DAPK2, MIR422A, LRRC49, PSMD11, MIR4313,
LOC441728, CIMAP1C, DNM1P35, IGDCC3, RNU5B-1, PARP16, RNU5A-1, ABHD17C, CDK5R1, GOLGA2P11, MICAL2, CALCA, TIMM10, PDE3B, SMTNL1, ZDHHC5, YPEL4, TMX2, CTNND1, SELENOH, BTBD18, MED19, TMX2-CTNND1, RTN4RL2, CYP2R1,
CLP1, MIR130A, SLC43A1, SERPING1, YPEL5, MIR1301, LOC100128988, POMC, MIR3713, UBE2L6, FLJ31356, FOXB1, INTS4P2, USP47, ZNF876P, AAGAB, ZNF732, THAP10, LOC145837, DKFZP434F142, CCT6A2P, LOC441242, SNORA22, ANP32A-IT1, MIR4312,
CD276, INSYN1, ANP32A, TLE3, MIR629, CORO2B, LINC00593, MIR4311, NR2E3, MEGF11, DIS3L, SCARNA14, TIPIN, CELF6, SNORD16, SNAPC5, TMEM202, RPL4, SNORD18A, SNORD18C, SNORD18B, MAP2K1, ZWILCH, MIR4512, LCTL,
SMAD6, HEXA-AS1, HEXA, ITGA11, ADPGK, NPTN, REC114, ADPGK-AS1, LOC100289290, CT62, CLUHP3, C2CD4A, C2CD4B, GCNT3, LOC100288268, THSD4, IGF1R, GTF2A2, BNIP2, MTHFS, CSNK1G1, VPS13C, EFL1, EPB41L1, GGCT,
ITSN2, FAM228A, FAM228B, PFN4, TMEM266, AAR2, ENTPD6, ZNF718, EHD3, LOC100507630, ZCCHC4, LOC100506530, TBC1D19, RBPJ, STIM2, MIR4275, DTNB, DCAF16, LOC100505912, TAPT1, NCAPG, LCORL, TAPT1-AS1, CCKAR, LGI2,
CD38, ST20-MTHFS, ZFAND6, ARRDC4, ISL2, ETFA, TYRO3P, MIR218-1, MIR1200, CARMIL3, GZMB, CMA1, CTSG, GZMH, LINC00927, DHRS4L1, LINC00596, DHRS4, DHRS4-AS1, DHRS4L2, ELFN1, MIR572, HS3ST1, TRIM64C, FOLH1,
ITGAM, RUSF1, SLC5A2, TGFB1I1, ITGAX, ITGAD, PYCARD-AS1, PYCARD, FUS, TRIM72, PYDC1, ARMC5, ZNF843, COX6A2, CIB4, CNTN1, PACRGL, BTBD10, BMAL1, KCTD8, ACSS2, MYH7B, NCOA6, TRPC4AP, MIR499A,
MIR499B, SEMA7A, SLC22A9, HMGB3P1, EDEM2, GGT7, GSS, TRRAP, GALNT14, SMURF1, LOC100506827, MIR3161, INSC, TRIM51G, RCN1, TBC1D14, CAPN13, COX10-DT, JAZF1-AS1, YIPF7, SNX8, GUF1, NUDT1, MRM2, FAM81A,
RAB11A, EIF3B, EFR3B, TOP1, RASGRF1, DKK3, FAH, WDCP, NRG4, FBXO22-AS1, FBXO22, UBE2Q2, PCLAF, TRIP4, ZNF92, CAPN14, SPAST, HP11026, DPY30, RORA, SEPSECS-DT, PI4K2B, SEPSECS, ANXA2, FBXL5, C1QTNF7,
BMPER, LOC391636, ZBED11, CC2D2A, ELMO1, LINC01085, FGFBP1, ART4, ST20-AS1, ST20, BCL2A1, ATF7IP, DLGAP4, ZNF512, SPATA31H1, CCDC121, PPP1R16B, FOSL2, AHSP, PRSS8, KAT8, BCKDK, PRSS36, COPB1, YBX3P1,
SYT10, FAR1, PTH, RRAS2, PPCDC, COX5A, LMAN1L, EDC3, NEIL1, FAM219B, SNX33, GOLGA6D, GOLGA6C, CYP1A1, CYP1A2, ULK3, UBL7, CLK3, PTPN9, RPP25, CPLX3, MPI, PRMT2IP, MIR631, IMP3,
ARID3B, MIR4513, SIN3A, SNUPN, CSK, SCAMP5, SCAMP2, UBL7-DT, COMMD4, MAN2C1, MIR3609, ALG10, MIR632, C17orf75, ZNF207, CSPG4, RASSF10, LINC00958, TEAD1, CALCB, LOC641746, HCN4, NEO1, ZNF267, KRABD5,
ZNF680, CHN2, PYGB, ICE2, PCSK6, EEPD1, SEPTIN7, ZNF107, CCDC91, TMEM130, LRRC28, FGD4, LOC100506725, SLA2, TGIF2-RAB5IF, MYL9, RAB5IF, TGIF2, PARVA, YIPF4, NLRC4, SLC30A6, MIR558, BIRC6, MIR4765,
TTC27, NPSR1, TFAMP1, LOC401296, NDRG3, PSMG3, PSMG3-AS1, ZFAND2A, LOC100507642, SPON1, LOC100506497, PGPEP1L, TRIL, CYP2W1, OR4P4, OR4C11, PDZRN4, NINL, FAM20C, TRIM49B, NORAD, LINC00941, RERG, WT1, LINC01005,
ZNF727, PLD6, FLCN, VKORC1L1, ZNF735, ZNF679, WT1-AS, PSTPIP1, CDRT15P1, YWHAEP1, PPDPF, PTK6, ZNF736, SLC17A9, SMCR5, LOC442497, FOXL3-OT1, LOC100131372, BHLHE23, HELZ2, LINC00029, LOC63930, LINC01056, RAI1, TMEM184A,
FNDC11, SRMS, MICALL2, MIR33B, FLJ44511, PDGFA, DCDC2C, CORIN, OR4K14, OR4K13, FLJ20712, MAGI2-AS3, ABHD12, OR4K15, ATP10D, RPN2, SNHG17, MROH8, PCDH7, HAR1A, DENND4A, HAR1B, CERS3, SREBF1, CWH43,
PSCA, RPRD1B, TGM2, ACTR5, LOC390705, LOC100507221, TP53TG3D, SLC32A1, LOC441239, VSTM2L, UTP6, CTNNBL1, COPRS, LSM5, NNAT, BLCAP, MGP, ARHGDIB, ERP27, PDE6H, MIR148A, LOC100130673, HERPUD2, NPSR1-AS1, MIR4511,
LOC440313, NOD1, MIR3974, SNORA71E, SNORA60, SNHG11, SNORA71C, SNORA71B, SNORA71A, SNORA71D, TTI1, ADAMTS17, DSN1, MTCL2, MGC12916, HS3ST3B1, ASL, FAM182B, KIAA1755, NANP, ZNF337, CRCP, MYT1, LOC100271832, LINC00486,
AVL9, USP22, SEPTIN14P20, PCMTD2, NIPAL1, TXK, GPR146, RADIL, MIR4656, TEC, MIR3616, BZW2, UNCX, LRRC75A, SNHG29, SNORD49B, SNORD49A, SNORD65, GBA3, TRPV2, MMD2, ASB7, RNF216P1, PAPOLB, AOAH,
MIR339, ZNF595, SDK1, DHRS7B, NATD1, TMEM11, TVP23C-CDRT4, TVP23C, CDRT4, CAPRIN2, IPO8, LKAAEAR1, OPRL1, RGS19, TCEA2, NPBWR2, SHMT1, WIPI2, LOC402269, GINS1, ADGRA3, MIR4283-2, BBS9, CIMIP2C, TPD52L2,
ABHD16B, C20orf181, MIR647, MIR1914, UCKL1, DNAJC5, IQCE, MIR941-3, MIR941-2, MIR941-1, MIR941-4, UCKL1-AS1, TSPAN11, SAMD10, PRPF6, RBAK, RBAK-RBAKDN, ZNF512B, RBAKDN, TMTC1, DPY19L1P1, SEPHS1P1, ZNF138, AOAH-IT1, MIR550A2,
MIR550B2, ZNRF2P1, BICD1, OR4L1, NOVA1, AP5Z1, C20orf204, GPR78, CHST12, TBX20, LINC00997, PP13004, KCNJ12, KIF3C, SLIT2, SNX10, ARHGAP40, LOC401324, GPN1, DDX27, SNORD12C, SNORD12B, ZFAS1, SNORD12, ZNFX1,
SLAIN2, LOC100507131, SPMIP4, LYSMD4, PRPSAP2, EEF1A2, FBXW10, TRIM16L, ZNF890P, TVP23B, CYCS, MPRIP, LOC100287792, STAU1, PKP2, LINC00489, MIR4285, NPVF, EIF6, SACK1C, MMP24, KCNG1, PROCR, FBXW10B, TRIM16,
TAX1BP1, DPY19L2P1, SOX18, GNA12, AMZ1, ADNP, DPY19L1, TTYH3, MIR548N, SLC29A4, NT5C3A, RP9, KCNJ18, CCDC144CP, LGALS9B, CDRT15L2, KRT16P3, FKBP9, ANLN, NT5M, MEF2A, MATCAP2, RNF216-IT1, AMPH, LOC441204,
ACTB, TNRC18, RP9P, FBXL18, ADIG, LINS1, MIR589, DNM1L, PIGU, MAP1LC3A, DYNLRB1, KBTBD2, LOC100129484, STARD3NL, GUSB, ZNF789, ZKSCAN5, ZNF394, PTCD1, BUD31, SLURP1, THEM6, CCDC144NL, TLDC2, LYPD2,
MIR548H3, CPEB2-DT, LOC100131174, LYNX1, MIR1-1HG, LY6D, DNMT3A, LOC100288181, LY6K, MGST1, LOC100500773, LOC646762, EVPLL, TP53INP2, FSCN1, LGALS9C, KRT17P5, UBB, MIR1-1, MIR133A2, CRMA, RPL23P8, ZNF286B, CCDC144BP, TBC1D28,
FOXO3B, USP32P2, FAM106A, LOC100288712, MIR1288, ALK, LOC100134868, TRG-AS1, MUC19, KCNS2, KIF21A, COPS3, BRAT1, LFNG, MIR4648, GRPEL1, MAP2K3, LOC100506974, SLEAR, KIAA0087, LOC100506289, CHLSN, ALDH3A1, MOCS3, DPM1,
FAM182A, NCOR1P1, LOC100506470, ABCC8, RAPGEF5, CDRT7, CYP11B1, ZMYND8, HIPK3, SLC2A13, SAMHD1, DPY19L2P3, ZNRF2P2, SPECC1, GSDME, MIR550A3, PDAP1, ZNF655, ZBED8L, TMEM225B, ZSCAN25, TOM1L2, AGMO, ABCD2, CSTF3-DT,
NME8, LOC541472, IL6, MAD1L1, REDIC1, STEAP1B, TBC1D26, MEIS3P1, CDRT15P2, CENPV, CDCA7L, LOC100131496, TP53INP1, CCDC73, EIF3M, CEBPB, EPDR1, GPR141, RBL1, DGKB, MIR644A, PELATON, SFRP4, MIR663A, MIR663AHG,
SPATA2, SLC9A8, TARP, AKAP10, SLC47A2, ALDH3A2, LTBP1, PHACTR3, PTGIS, RNF216, SMCR8, NACA4P, PLEKHF2, LOC100506178, SULF2, CFAP418-AS1, SORCS2, PTPRO, ARPC1B, ZNF286A, NDUFAF6, TNFRSF13B, RNF114, LOC100506538, ARPC1A,
LINC01298, MIR646HG, MYH16, CSTF3, MIR646, CFAP418, MIR3150B, LOC286149, MIR3150A, CABLES2, CPNE8, USP32P1, FAM106C, CCDC144A, KRT16P2, ZNF706, KCNB1, LOC440040, TCP11L1, LOC729296, KCNIP4, ARFGEF2, LRRK2, IGF2BP3, LINC01270,
TECPR1, BRI3, BHLHA15, CRPPA, FAM184B, EDN3, CPNE6, LMTK2, SP4, SLCO1B7, ETV1, LINC00294, ULK2, ANKMY2, RBBP8NL, HS3ST3A1, CDH17, MICAL3, GEM, SNAI1, CSE1L, DNM1P46, MIR4533, CDH26, NUP42,
KLHL7, GPNMB, MALSU1, LOC100288420, KLHL7-DT, PRRG4, MIR4325, LINC00494, MYT1L, BAIAP2L1, DDX11-AS1, PIGL, EPS8, B4GALT5, CIBAR1-DT, PDP1, MIR378D2, CRPPA-AS1, KPNA7, LOC100506384, SLC15A5, AHR, OCM2, ESRP1, PREX1,
STRAP, LMO3, JAZF1, NIPAL2, TUBB1, ATP5F1E, NPTX2, SLMO2-ATP5E, TRERNA1, SKP1P2, LOC100506175, PRELID3B, RIPOR3, MIR1183, SNORD93, MIR1302-5, SYNM, MIR548AG2, NELFCD, CTSZ, BAALC, CCNE2, NCOA3, TOMM7, FLJ45248,
HNRNPD, HNRNPDL, DDX11, LINC02906, BMP7, MIR3151, BAALC-AS1, ZNF831, LOC100288748, SLCO1C1, AZIN1, CARD11, ITCH, LRP12, ATP9A, RERGL, HYCC1, RPS2P32, TRA2A, MIR645, LOC100506753, RESF1, DERA, QSER1, RAD54B,
RUNX1T1, RTF2, GCNT7, H3-5, CASS4, VIRMA, QDPR, STXBP6, DPY19L4, FSBP, STK3, SCIN, SOSTDC1, TRGC1, DPYS, LRRC72, CFL2, BAZ1A, FLJ13224, SINHCAF, BAALC-AS2, DCAF4L2, ZFP64, ATP6V0D2, TMEM64,
MIR548A3, LOC100506351, ATP6V1C1, DCSTAMP, KLF10, NFKBIA, CSTF1, YWHAZ, PTPN1, ARNT2, AMN1, PARD6B, SPO11, RAE1, MTRNR2L3, PRORP, PABPC1, INTS8, DENND5B, PIK3C2G, LOC100130156, PPP2R3C, FAM177A1, IGBP1P1, SRP54-AS1,
SRP54, GNAS-AS1, FZD1, AURKA, SLCO1B3, DENND5B-AS1, SALL4, FAM209B, FAM209A, FZD6, SNX31, CUX1, FAM221A, TFAP2C, ETFBKMT, MIMS2, MED9, PSMA6, YARS2, OSR2, MIR5680, ARL4A, LOC100509445, INSYN2A, LOC100291105,
RBM38, INSM2, USP17L30, LOC100288392, USP17L21, USP17L28, USP17L22, USP17L20, LOC650293, USP17L5, USP17L29, USP17L26, USP17L27, USP17L24, USP17L25, HMX1, USP17L19, USP17L17, USP17L15, USP17L13, USP17L12, USP17L11, USP17L10, USP17L18, FAM90A26,
USP17L9P, USP17L6P, MEOX2, GNAS, OVOS2P, PPP1R3D, FAM217B, VAPB, CLK2P1, CCDC126, ZFAT, ZFAT-AS1, MAEA, APCDD1L, CTHRC1, AFAP1, LOC100133461, RAB22A, MIR296, MIR298, VWDE, RRM2B, POLR2K, UBR5, MIR875,
MIR599, AFAP1-AS1, ANKRD46, TSHZ2, VPS13B, GNPDA2, MTERF1, FBXO43, PPP4R1L, MMP16, MED28, RNF19A, SPAG1, LOC100130872, CTBP1-DT, TMEM67, RBM12B, CIBAR1, FP6628, COX10, APCDD1L-DT, COX6C, RBM12B-AS1, LOC100506633, KCNQ3,
MC3R, ODF1, CTBP1, SLC25A32, DOCK1, GML, SLCO1B1, NECAB1, MIR378D1, TCERG1L, LAP3, SPACA3, PLCZ1, MIR4471, CTBP1-AS, CAPZA3, PNLIPRP3, SYCP2, EYA2, BCAS4, MIR4661, RBM48, PEX1, STK31, LOC79160,
RECQL, RGS22, ANKRD60, DRD5, TADA2B, PLEKHA5, PDE3A, PTPRJ, UVSSA, SORCS1, CRMP1, TMEM106B, ADCYAP1R1, MIR1273A, MGC16142, FAM133B, GYS2, CTCFL, GOLT1B, LRRC69, C4orf50, SPX, LOC100129931, BST1, RIMS2,
DPYSL4, SLC34A2, DCAF13, RGS12, GATAD1, ERVW-1, CIMIP1, LRPAP1, ADAMTS7P1, SH3TC1, LOC389199, ACOX3, HGFAC, PSAPL1, CPZ, DOK7, TRMT44, PMEPA1, MIR378C, CFAP184, JAKMIP1, INPP5A, AEBP2, STX16-NPEPL1, ANKIB1,
SLIT2-IT1, DNAH11, MIR1285-1, LOC100652930, NPEPL1, PHF20L1, RIPK2, TMED11P, FLJ35816, SPON2, RAB11FIP2, CASC2, CBLN4, WDR1, PCK1, TMEM71, KLHL38, JAKMIP3, RNF212, LINC00955, SLC2A9, KRIT1, LINC01168, CCDC172, STX16,
ADRA2C, ABLIM2, MIR548I2, EVC, OXR1, STK32B, MIR4798, ZNF285CP, PIP4P2, GRHL2, WFS1, NOP14-AS1, PPP2R2C, LOC285484, CHST15, NOP14, ZFPM2, HTT, MSANTD1, PYROXD1, OTUD6B-AS1, OTUD6B, C8orf88, ATRNL1, HSPA12A,
CFAP46, ZBP1, ZNF518B, LINC01587, CLNK, MIR3138, PNLIP, LDHB, FAM204A, EVC2, MIR95, GAK, RAB28, GRK4, HTT-AS, LINC01096, NKX3-2, LINC01097, MIR30B, MIR30D, HSP90AB2P, TMEM175, HTRA3, LOC652119, DUX1,
ABRA, STK32C, TRIQK, LOC100506191, LOC654342, SLCO1A2, LRRD1, SLC75A1, MATN1, MATN1-AS1, FRG2B, MIR4532, STX18-AS1, FAM86EP, IAPP, SPMIP5, STX18, PWWP2B, LINC02693, ADD1, PNLIPRP1, NKX6-2, EMX2OS, CYP51A1-AS1, DGKQ,
SLC26A7, LOC100506393, ST8SIA1, LINC00867, KLHL42, LINC02870, IGKV1OR10-1, IDUA, SLC26A1, FGFRL1, ZFYVE28, CACUL1, CFAP99, NSG1, PTHLH, LOC387720, FOXI2, PPARGC1A, ANXA13, CYTL1, CPEB2, FAM53A, MIR4296, PNLIPRP2, MANSC4,
AZFP, CRIPAK, CTBP2, MAN2B2, KCNK18, GRK5, EMX2, ADGRA1, NANOS1, FAM24A, SNORD115-41, SNORD115-40, IKZF5, SMCO2, SNORD115-42, NSD2, C10orf88, PSTK, RNF4, TNIP2, SCARNA22, FAM193A, FAM24B-CUZD1, CUZD1, FAM24B,
EIF3A, LOC399815, SLC18A2, TACC2, ENO4, LETM1, ZBTB49, LRRC27, LYAR, CPLX1, TMEM128, KCNIP4-IT1, LOC100129917, SHTN1, BOD1L1, GPR26, DMBT1L1, OTOP1, LAPTM5, LOC100507054, RGS10, MIR5091, TUBGCP2, PCGF3, MRPS35,
REP15, DENND10, BNIP3, MXD4, HAUS3, MIR4800, AKAP9, SNORD115-39, SH3BP2, KNDC1, PDZD8, ENPP2, PHOX2B, LOC100129697, PTPRE, CBFA2T3, DEFB131A, TCF7L2, NPS, SFXN4, MIR4297, MSX1, BEND4, ADAM8, SEC23IP,
PDE6B, ACADSB, C10orf90, ATP5ME, MYL5, SLC49A3, MTSS1, ABCC9, KCNJ8, SNORA19, MIR202, MRFAP1, MIR4420, PRDX3, MCMBP, VENTX, NELFA, MIR3663, UTF1, VAX1, MIR943, ASPNAT, INPP5F, GPAM, ETNK1,
SLC30A9, DCAF4L1, EBF3, MGMT, TMEM33, ATP8A1, SNORD115-43, FAM91A1, POLN, CMAS, CYP51A1, NHLRC2, SNORD115-36, SNORD115-37, SNORD115-35, SNORD115-38, GRXCR1, DCLRE1A, SHISA3, MIR5194, CPXM2, GFRA1, ANKRD11, ZNF778, LOC143188,
PRLHR, BPY2C, CDY1, TTTY17C, DAZ3, DAZ4, GOLGA2P3Y, TTTY3, TTTY4C, CSPG4P1Y, ADRA2A, MIR4682, BUB3, BPY2B, TTTY3B, TTTY17B, TTTY4B, CDY1B, GOLGA2P2Y, SNORD115-33, SNORD115-34, SNORD115-32, SNORD115-30, SNORD115-31, WDR11-DT,
ADAM12, HMX2, PDCD4, SLC47A1, SPRN, EXT1, CCDC186, MIR2110, VWA2, TDRD1, HMX3, BBIP1, ZNF511, ADD3-AS1
